Curated Gene Ontology annotations of one organism (part 7 of 13)
Evidence codes: EXP inferred from experiment; IDA direct assay; IEP expression pattern; IMP mutant phenotype; ISS sequence or structural similarity; NAS non-traceable author statement; ND no data; TAS traceable author statement

response to molecule of bacterial origin (biological process, GO:0002237)
- IL10: involved in, ISS

response to morphine (biological process, GO:0043278)
- PRKCG: involved in, ISS

response to muscle activity (biological process, GO:0014850)
- CAPN3: involved in, ISS

response to oxidative stress (biological process, GO:0006979)
- ERCC3: involved in, ISS

response to pain (biological process, GO:0048265)
- PRKCG: involved in, ISS
- MRGPRX2: involved in, ISS

response to progesterone (biological process, GO:0032570)
- G7PB17: involved in, ISS
- Q4R461: involved in, ISS
- ABHD2: involved in, ISS

response to reactive oxygen species (biological process, GO:0000302)
- APOD: involved in, ISS
- G7NXS8: involved in, ISS

response to sterol depletion (biological process, GO:0006991)
- PIP4P1: involved in, ISS

response to stress (biological process, GO:0006950)
- GDPGP1: involved in, ISS

response to superoxide (biological process, GO:0000303)
- SOD1: involved in, ISS

response to toxic substance (biological process, GO:0009636)
- Q4R3C4 (Testis cDNA clone: QtsA-17922, similar to human sec1 family domain containing 1 (SCFD1), transcriptvariant 2): involved in, ISS

response to virus (biological process, GO:0009615)
- G7NXS8: involved in, ISS in interaction with taxon 11746
- IFIT1 (Antiviral innate immune response effector IFIT1): involved in, ISS

response to wounding (biological process, GO:0009611)
- Q4R461: involved in, ISS

response to xenobiotic stimulus (biological process, GO:0009410)
- ABCC1: involved in, ISS

reticulophagy (biological process, GO:0061709)
- UFL1: involved in, ISS
- UFM1: involved in, ISS

retina homeostasis (biological process, GO:0001895)
- SOD1: involved in, ISS

retina layer formation (biological process, GO:0010842)
- Q5ISK2: involved in, ISS

retinal metabolic process (biological process, GO:0042574)
- HSD17B5: involved in, ISS

retinoid metabolic process (biological process, GO:0001523)
- ALDH1A1: involved in, IDA PMID:12576512

retinol metabolic process (biological process, GO:0042572)
- RETSAT (All-trans-retinol 13,14-reductase): involved in, ISS PMID:15358783
- CYP1A1: involved in, ISS
- CYP1A2: involved in, ISS

retrograde transport, endosome to Golgi (biological process, GO:0042147)
- SNX1: involved in, ISS
- SNX2: involved in, ISS
- PREPL: involved in, ISS
- VAMP3: involved in, ISS

retrograde vesicle-mediated transport, Golgi to endoplasmic reticulum (biological process, GO:0006890)
- ARFGAP3: involved in, ISS
- COPB2 (Coatomer subunit beta'): involved in, ISS

reverse cholesterol transport (biological process, GO:0043691)
- CES1: involved in, ISS

ribosomal large subunit assembly (biological process, GO:0000027)
- RPL10L: involved in, ISS

ribosomal small subunit biogenesis (biological process, GO:0042274)
- DIMT1: involved in, ISS
- RPS8 (Small ribosomal subunit protein eS8): involved in, ISS
- HEATR1: involved in, ISS
- RPS3A (Small ribosomal subunit protein eS1): involved in, ISS
- SNU13: involved in, ISS
- RPS24 (Small ribosomal subunit protein eS24): involved in, ISS
- NOP56 (Nucleolar protein 56): involved in, ISS
- NOP58 (Nucleolar protein 58): involved in, ISS

ribosome disassembly (biological process, GO:0032790)
- UFL1: involved in, ISS

ribosome-associated ubiquitin-dependent protein catabolic process (biological process, GO:1990116)
- ZNF574: involved in, ISS

ruffle assembly (biological process, GO:0097178)
- G7P4P6: involved in, ISS

salivary gland morphogenesis (biological process, GO:0007435)
- G7PB17: involved in, ISS
- Q4R461: involved in, ISS

sarcomere organization (biological process, GO:0045214)
- ACTN1 (Alpha-actinin-1): involved in, ISS (occurs in skeletal muscle myoblast)
- CAPN3: involved in, ISS

selenocysteine incorporation (biological process, GO:0001514)
- SARS1: involved in, ISS

self proteolysis (biological process, GO:0097264)
- CAPN3: involved in, ISS

semaphorin-plexin signaling pathway (biological process, GO:0071526)
- ARHGDIA (Rho GDP-dissociation inhibitor 1): involved in, ISS

sensory perception of itch (biological process, GO:0160025)
- MRGPRD: involved in, ISS

sensory perception of mechanical stimulus (biological process, GO:0050954)
- TMC7 (Transmembrane channel-like protein 7): involved in, ISS

sensory perception of pain (biological process, GO:0019233)
- CCL2: involved in, ISS
- G7NZK8: involved in, ISS
- OPRM1: involved in, ISS

sensory perception of sound (biological process, GO:0007605)
- SOD1: involved in, ISS
- TBL1X: involved in, ISS

seryl-tRNA aminoacylation (biological process, GO:0006434)
- SARS1: involved in, ISS

signal transduction (biological process, GO:0007165)
- Q4R461: involved in, ISS

signal transduction in response to DNA damage (biological process, GO:0042770)
- CRY1: involved in, ISS
- CEP63: involved in, ISS

signaling (biological process, GO:0023052)
- Q4R461: involved in, ISS

skeletal muscle fiber development (biological process, GO:0048741)
- ACTN1: involved in, ISS (occurs in skeletal muscle myoblast)

skeletal muscle hypertrophy (biological process, GO:0014734)
- MYOC: involved in, ISS

skeletal muscle satellite cell migration (biological process, GO:1902766)
- G8F3M1 (Macaca fascicularis brain cDNA clone: QorA-12578, similar to human ras homolog gene family, member A (RHOA), mRNA, RefSeq: NM_001664.1): involved in, ISS

skin development (biological process, GO:0043588)
- DHCR24: involved in, ISS

skin epidermis development (biological process, GO:0098773)
- CFAP100: involved in, ISS

smooth muscle cell proliferation (biological process, GO:0048659)
- NAA35: involved in, ISS

smoothened signaling pathway (biological process, GO:0007224)
- TCTN3: involved in, ISS
- IFT56: involved in, ISS

snRNA 3'-end processing (biological process, GO:0034472)
- INTS9: involved in, ISS

snRNA import into nucleus (biological process, GO:0061015)
- RAN: involved in, ISS

social behavior (biological process, GO:0035176)
- SEPTIN5: involved in, ISS

sodium ion homeostasis (biological process, GO:0055078)
- CYP4F45: involved in, ISS

sodium ion transmembrane transport (biological process, GO:0035725)
- SLC9A8: involved in, ISS

sperm DNA condensation (biological process, GO:0035092)
- TNP2: involved in, ISS
- BRDT: involved in, ISS

sperm axoneme assembly (biological process, GO:0007288)
- DRC7: involved in, ISS
- BBOF1: involved in, ISS
- TTC12: involved in, ISS
- CFAP206: involved in, ISS
- DRC9 (Dynein regulatory complex protein 9): involved in, ISS

sperm capacitation (biological process, GO:0048240)
- CATSPERD: involved in, ISS
- ROPN1L: involved in, ISS
- CFTR: involved in, ISS
- ROPN1: involved in, ISS

sperm flagellum assembly (biological process, GO:0120316)
- CCDC181: involved in, ISS
- CCDC38: involved in, ISS
- LRRC46 (Leucine-rich repeat-containing protein 46): involved in, ISS
- NSUN7: involved in, ISS
- DNALI1 (Axonemal dynein light intermediate polypeptide 1): involved in, ISS

sperm mitochondrial sheath assembly (biological process, GO:0120317)
- GK2: involved in, ISS

sperm-egg recognition (biological process, GO:0035036)
- SPESP1: involved in, ISS

spermatid development (biological process, GO:0007286)
- ADAD2 (Adenosine deaminase domain-containing protein 2): involved in, ISS
- SPATA16 (Spermatogenesis-associated protein 16): involved in, ISS
- ACTL7A: involved in, ISS
- RFX2: involved in, ISS
- SPINK2: involved in, ISS
- CCDC181: involved in, ISS
- IQCN (IQ domain-containing protein N): involved in, ISS
- FAM170A: involved in, ISS
- GALNTL5: involved in, ISS
- SOX30: involved in, ISS
- DRC9: involved in, ISS

spermatid differentiation (biological process, GO:0048515)
- SEPTIN4: involved in, ISS
- RBM46: involved in, ISS

spermatogenesis (biological process, GO:0007283)
- AXDND1: involved in, ISS
- CATSPERD: involved in, ISS
- DDX4: involved in, ISS
- SSMEM1 (Serine-rich single-pass membrane protein 1): involved in, ISS
- SOD1: involved in, ISS
- DRC7: involved in, ISS
- RPL10L: involved in, ISS
- LARP7: involved in, ISS
- CFAP91: involved in, ISS
- SPATA46: involved in, ISS
- LRRC46: involved in, ISS
- HORMAD1: involved in, ISS
- GJA1: involved in, ISS
- ZC3H14: involved in, ISS
- MAEL: involved in, ISS
- RBM46: involved in, ISS
- GK2: involved in, ISS
- SLC25A31: involved in, ISS

spermatogonial cell division (biological process, GO:0007284)
- YTHDF2: involved in, ISS

sphingolipid metabolic process (biological process, GO:0006665)
- SPTLC1: involved in, ISS

sphingosine biosynthetic process (biological process, GO:0046512)
- ASAH1: involved in, ISS

spinal cord association neuron differentiation (biological process, GO:0021527)
- Q5ISK2: involved in, ISS

spindle assembly (biological process, GO:0051225)
- CEP63: involved in, ISS

spindle assembly involved in female meiosis (biological process, GO:0007056)
- SKA2: involved in, ISS

spleen development (biological process, GO:0048536)
- G7P9Z4: involved in, ISS
- I7GHE1: involved in, ISS

spliceosomal complex assembly (biological process, GO:0000245)
- RSRP1 (Arginine/serine-rich protein 1): involved in, ISS

spliceosomal complex disassembly (biological process, GO:0000390)
- TFIP11 (Tuftelin-interacting protein 11): involved in, ISS

spliceosomal snRNP assembly (biological process, GO:0000387)
- SMN1: involved in, ISS
- SNRPD1: involved in, ISS
- PRMT5: involved in, ISS

spontaneous synaptic transmission (biological process, GO:0098814)
- NSG1: involved in, ISS

stem cell population maintenance (biological process, GO:0019827)
- NANOG (Homeobox protein NANOG): involved in, ISS

steroid biosynthetic process (biological process, GO:0006694)
- CYP51A1 (Lanosterol 14-alpha demethylase): involved in, ISS

steroid hormone receptor signaling pathway (biological process, GO:0043401)
- ABHD2: involved in, ISS

steroid metabolic process (biological process, GO:0008202)
- CYP17A1: involved in, ISS
- SULT2A1: involved in, IDA PMID:31100221

substrate adhesion-dependent cell spreading (biological process, GO:0034446)
- VAMP3: involved in, ISS

succinate metabolic process (biological process, GO:0006105)
- SDHA: involved in, ISS

succinyl-CoA metabolic process (biological process, GO:0006104)
- OGDH: involved in, ISS

sucrose transport (biological process, GO:0015770)
- SLC45A3 (Solute carrier family 45 member 3): involved in, ISS

sulfate transmembrane transport (biological process, GO:1902358)
- SLC26A8: involved in, ISS

superoxide anion generation (biological process, GO:0042554)
- TAFA4: involved in, ISS

superoxide metabolic process (biological process, GO:0006801)
- SOD1: involved in, ISS
- SOD2: involved in, ISS

supramolecular fiber organization (biological process, GO:0097435)
- Q4R5X4: involved in, ISS

synapse pruning (biological process, GO:0098883)
- CASP3: involved in, ISS

synaptic vesicle clustering (biological process, GO:0097091)
- SYNDIG1: involved in, ISS

synaptic vesicle membrane organization (biological process, GO:0048499)
- TOR1A: involved in, ISS

synaptic vesicle transport (biological process, GO:0048489)
- TOR1A: involved in, ISS

synaptonemal complex assembly (biological process, GO:0007130)
- HORMAD1: involved in, ISS

syncytium formation by cell-cell fusion (biological process, GO:0000768)
- ERVFRD-1: involved in, IDA PMID:14557543

tRNA methylation (biological process, GO:0030488)
- ALKBH8: involved in, ISS

tRNA modification (biological process, GO:0006400)
- DTWD2: involved in, ISS

tRNA processing (biological process, GO:0008033)
- ADAT1 (tRNA-specific adenosine deaminase 1): involved in, ISS

tRNA splicing, via endonucleolytic cleavage and ligation (biological process, GO:0006388)
- CLP1: involved in, ISS
- RTCB (RNA-splicing ligase RTCB): involved in, ISS
- DDX1: involved in, ISS

tRNA wobble base 5-methoxycarbonylmethyl-2-thiouridinylation (biological process, GO:0002926)
- DPH3: involved in, ISS

tRNA wobble uridine modification (biological process, GO:0002098)
- ALKBH8: involved in, ISS

tail-anchored membrane protein insertion into ER membrane (biological process, GO:0071816)
- EMC7: involved in, ISS

telencephalon development (biological process, GO:0021537)
- G7PGY1: involved in, ISS
- ZDHHC16: involved in, ISS

telomere maintenance (biological process, GO:0000723)
- STN1 (CST complex subunit STN1): involved in, ISS
- ZNF827: involved in, ISS

telomere maintenance via telomerase (biological process, GO:0007004)
- POT1 (Protection of telomeres protein 1): involved in, ISS

telomere maintenance via telomere lengthening (biological process, GO:0010833)
- STN1: involved in, ISS
- TERF2IP: involved in, ISS

testosterone biosynthetic process (biological process, GO:0061370)
- SRD5A2 (3-oxo-5-alpha-steroid 4-dehydrogenase 2): involved in, ISS
- HSD17B5: involved in, ISS

tetrahydrofolate interconversion (biological process, GO:0035999)
- MTHFR (Methylenetetrahydrofolate reductase (NADPH)): involved in, ISS

thiamine diphosphate metabolic process (biological process, GO:0042357)
- THTPA (Thiamine-triphosphatase): involved in, ISS

thiamine metabolic process (biological process, GO:0006772)
- G7NXZ7: involved in, ISS

thiamine pyrophosphate transmembrane transport (biological process, GO:0030974)
- SLC25A19: involved in, ISS

thiamine transport (biological process, GO:0015888)
- SLC19A3: involved in, ISS

thrombin-activated receptor signaling pathway (biological process, GO:0070493)
- HPGD: involved in, ISS

thymus development (biological process, GO:0048538)
- G7P9Z4: involved in, ISS
- Q95K97: involved in, ISS
- I7GHE1: involved in, ISS

thyroid hormone generation (biological process, GO:0006590)
- CTSK (Cathepsin K): involved in, ISS

thyroid hormone metabolic process (biological process, GO:0042403)
- SULT1A1: involved in, ISS

thyroid hormone transport (biological process, GO:0070327)
- SLCO1C1 (Solute carrier organic anion transporter family member 1C1): involved in, ISS

tissue development (biological process, GO:0009888)
- DHCR24: involved in, ISS

tissue regeneration (biological process, GO:0042246)
- APOD: involved in, ISS

toll-like receptor 8 signaling pathway (biological process, GO:0034158)
- MYD88: involved in, ISS

transcription by RNA polymerase II (biological process, GO:0006366)
- RBMX: involved in, ISS
- ERCC3: involved in, ISS
- Q5ISK2: involved in, ISS
- FAM170A: involved in, ISS
- GTF2B: involved in, ISS
- TBP (TATA-box-binding protein): involved in, ISS

transcription by RNA polymerase III (biological process, GO:0006383)
- TBP: involved in, ISS

transcription initiation at RNA polymerase II promoter (biological process, GO:0006367)
- GTF2B: involved in, ISS

transcription-coupled nucleotide-excision repair (biological process, GO:0006283)
- ERCC3: involved in, ISS

transcriptional start site selection at RNA polymerase II promoter (biological process, GO:0001174)
- GTF2B: involved in, ISS

transducin-mediated opsin signaling pathway (biological process, GO:0141190)
- RHO: involved in, ISS

transepithelial water transport (biological process, GO:0035377)
- CFTR: involved in, ISS

transforming growth factor beta receptor signaling pathway (biological process, GO:0007179)
- G7PB17: involved in, ISS
- Q4R461: involved in, ISS
- Q4R993: involved in, ISS
- HPGD: involved in, ISS

translational initiation (biological process, GO:0006413)
- EIF3E: involved in, ISS
- EIF3D: involved in, ISS
- EIF2B3: involved in, ISS
- EIF2B1: involved in, ISS
- EIF3F (Eukaryotic translation initiation factor 3 subunit F): involved in, ISS

translesion synthesis (biological process, GO:0019985)
- PCNA (DNA sliding clamp PCNA): involved in, ISS

transmembrane transport (biological process, GO:0055085)
- SLC22A6: involved in, ISS

transmission of nerve impulse (biological process, GO:0019226)
- SOD1: involved in, ISS

transposable element silencing (biological process, GO:0010526)
- SIRT6: involved in, ISS
- APOBEC3G: involved in, ISS

transposable element silencing by piRNA-mediated DNA methylation (biological process, GO:0141196)
- DDX4: involved in, ISS

transposable element silencing by piRNA-mediated heterochromatin formation (biological process, GO:0141006)
- DDX4: acts upstream of positive effect, ISS

triglyceride transport (biological process, GO:0034197)
- CETP: involved in, IDA PMID:24293641

triglyceride-rich lipoprotein particle clearance (biological process, GO:0071830)
- APOE: involved in, ISS

tubulin deacetylation (biological process, GO:0090042)
- SIRT2: involved in, ISS

type B pancreatic cell proliferation (biological process, GO:0044342)
- BGLAP: involved in, ISS

ubiquitin-dependent protein catabolic process (biological process, GO:0006511)
- ARRB1: involved in, ISS
- UBE2C: involved in, ISS
- RNF146: involved in, ISS
- PSMC2 (26S proteasome regulatory subunit 7): involved in, ISS
- RNF125: involved in, ISS

ubiquitin-dependent protein catabolic process via the C-end degron rule pathway (biological process, GO:0140627)
- DCAF12: involved in, ISS

urea cycle (biological process, GO:0000050)
- FH: acts upstream of, ISS

ureteric bud development (biological process, GO:0001657)
- Q5ISK2: involved in, ISS

urogenital system development (biological process, GO:0001655)
- Q5ISK2: involved in, ISS

urothelial cell proliferation (biological process, GO:0050674)
- Q95K97: involved in, ISS

uterine epithelium development (biological process, GO:0035847)
- Q5ISK2: involved in, ISS

uterus development (biological process, GO:0060065)
- Q5ISK2: involved in, ISS

vagina development (biological process, GO:0060068)
- Q5ISK2: involved in, ISS

vascular endothelial growth factor production (biological process, GO:0010573)
- IL6: involved in, ISS
- TNF: involved in, ISS
- IL1B: involved in, ISS

very long-chain fatty acid biosynthetic process (biological process, GO:0042761)
- ELOVL4: involved in, ISS
- ELOVL5: involved in, ISS

very long-chain fatty acid metabolic process (biological process, GO:0000038)
- CYP4F45: involved in, ISS

very-low-density lipoprotein particle clearance (biological process, GO:0034447)
- APOE: involved in, ISS

very-low-density lipoprotein particle remodeling (biological process, GO:0034372)
- CETP: involved in, IDA PMID:24293641

vesicle transport along microtubule (biological process, GO:0047496)
- CLN3: involved in, ISS

vesicle-mediated transport (biological process, GO:0016192)
- MLC1: involved in, ISS
- SPIRE1: involved in, ISS
- VAMP3: involved in, ISS

viral transcription (biological process, GO:0019083)
- GTF2B: involved in, ISS

visual learning (biological process, GO:0008542)
- APP: involved in, ISS

vitamin E metabolic process (biological process, GO:0042360)
- CYP4F45: involved in, ISS

vitamin K metabolic process (biological process, GO:0042373)
- CBR1 (Carbonyl reductase [NADPH] 1): involved in, ISS

water transport (biological process, GO:0006833)
- AQP7: involved in, ISS

white fat cell differentiation (biological process, GO:0050872)
- FFAR4: involved in, ISS

wound healing (biological process, GO:0042060)
- Q5ISP8: involved in, ISS
- Q95K97: involved in, ISS

wound healing, spreading of cells (biological process, GO:0044319)
- G8F3M1: involved in, ISS
- TOR1A: involved in, ISS

xanthophyll catabolic process (biological process, GO:0016124)
- BCO2: involved in, ISS

xenobiotic metabolic process (biological process, GO:0006805)
- SULT1A1: involved in, ISS
- AOX2 (Aldehyde oxidase 2): involved in, ISS
- CBR1: involved in, ISS
- CYP4F45: involved in, ISS

xenophagy (biological process, GO:0098792)
- CALCOCO2: involved in, ISS

zeaxanthin catabolic process (biological process, GO:1901826)
- BCO2: involved in, ISS

zinc export across plasma membrane (biological process, GO:0140882)
- SLC30A1: involved in, ISS

zinc ion import across plasma membrane (biological process, GO:0071578)
- SLC39A12: involved in, ISS

zinc ion import into organelle (biological process, GO:0062111)
- SLC30A1: involved in, ISS

zinc ion transmembrane transport (biological process, GO:0071577)
- SLC39A9: involved in, ISS

zinc ion transport (biological process, GO:0006829)
- MT3: involved in, ISS

zymogen activation (biological process, GO:0031638)
- C1R: involved in, ISS

(2S)-2-aminobutanoate:2-oxoglutarate transaminase activity (molecular function, GO:0120554)
- GOT1: enables, ISS

1,4-alpha-oligoglucan phosphorylase activity (molecular function, GO:0004645)
- PYGM: enables, ISS

1,5-anhydro-D-fructose reductase activity (molecular function, GO:0050571)
- AKR1E2 (1,5-anhydro-D-fructose reductase): enables, ISS

1-acylglycerol-3-phosphate O-acyltransferase activity (molecular function, GO:0003841)
- AGPAT4 (1-acyl-sn-glycerol-3-phosphate acyltransferase delta): enables, ISS

1-acylglycerophosphocholine O-acyltransferase activity (molecular function, GO:0047184)
- PRDX6 (Peroxiredoxin-6): enables, ISS

11-cis retinal binding (molecular function, GO:0005502)
- RHO: enables, ISS

12-hydroxyheptadecatrienoic acid synthase activity (molecular function, GO:0036134)
- PTGES2: enables, EXP PMID:23426368
- TBXAS1: enables, ISS

14-3-3 protein binding (molecular function, GO:0071889)
- TBC1D22B (TBC1 domain family member 22B): enables, ISS
- TBC1D22A (TBC1 domain family member 22A): enables, ISS

15-hydroxyprostaglandin dehydrogenase (NAD+) activity (molecular function, GO:0016404)
- HPGD: enables, ISS

15-hydroxyprostaglandin dehydrogenase (NADP+) activity (molecular function, GO:0047021)
- CBR1: enables, ISS

15-hydroxyprostaglandin-D dehydrogenase (NADP+) activity (molecular function, GO:0047020)
- CBR1: enables, ISS
- HSD17B5: enables, ISS

17-alpha,20-alpha-dihydroxypregn-4-en-3-one dehydrogenase [NAD(P)+] activity (molecular function, GO:0047006)
- AKR1C1: enables, ISS

17-beta-hydroxysteroid dehydrogenase (NADP+) activity (molecular function, GO:0072582)
- AKR1C1: enables, ISS

18S rRNA (adenine(1779)-N(6)/adenine(1780)-N(6))-dimethyltransferase activity (molecular function, GO:0052909)
- DIMT1: enables, ISS

2 iron, 2 sulfur cluster binding (molecular function, GO:0051537)
- AOX2: enables, ISS

3'-5' DNA helicase activity (molecular function, GO:0043138)
- ERCC3: enables, ISS

3'-5' exonuclease activity (molecular function, GO:0008408)
- MRE11: enables, ISS

3'-phosphoadenosine 5'-phosphosulfate binding (molecular function, GO:0050656)
- SULT1A1: enables, ISS
- SULT2A1: enables, ISS

3'-tRNA processing endoribonuclease activity (molecular function, GO:0042781)
- ELAC2: enables, ISS

3-alpha-hydroxysteroid 3-dehydrogenase [NAD(P)+] activity (molecular function, GO:0140169)
- AKR1C1: enables, ISS
- AKR1C4 (Aldo-keto reductase family 1 member C4): enables, ISS

3-beta-hydroxy-5-beta-steroid dehydrogenase (NADP+) activity (molecular function, GO:0033703)
- AKR1C1: enables, ISS

3-beta-hydroxysteroid 3-dehydrogenase (NADP+) activity (molecular function, GO:0000253)
- AKR1C1: enables, ISS

3-deoxyglucosone dehydrogenase (NAD+) activity (molecular function, GO:0106373)
- ALDH1A1: enables, ISS

3-oxo-5-alpha-steroid 4-dehydrogenase (NADP+) activity (molecular function, GO:0047751)
- SRD5A2: enables, ISS
- SRD5A1 (3-oxo-5-alpha-steroid 4-dehydrogenase 1): enables, ISS

3-oxo-5-alpha-steroid 4-dehydrogenase activity (molecular function, GO:0003865)
- SRD5A1: enables, ISS

3-sulfino-L-alanine: proton, glutamate antiporter activity (molecular function, GO:0000514)
- SLC25A13: enables, ISS

5'-3' DNA exonuclease activity (molecular function, GO:0035312)
- PLD3: enables, ISS

5'-3' RNA exonuclease activity (molecular function, GO:0004534)
- PLD3: enables, ISS

5'-deoxyribose-5-phosphate lyase activity (molecular function, GO:0051575)
- POLL: enables, ISS

5'-nucleotidase activity (molecular function, GO:0008253)
- G7NXZ7: enables, ISS

5-alpha-androstane-3-beta,17-beta-diol dehydrogenase (NADP+) activity (molecular function, GO:0047024)
- AKR1C1: enables, ISS
- AKR1C4: enables, ISS

6-phosphofructokinase activity (molecular function, GO:0003872)
- PFKM (ATP-dependent 6-phosphofructokinase, muscle type): enables, ISS

7S RNA binding (molecular function, GO:0008312)
- SRP54: enables, ISS

7SK snRNA binding (molecular function, GO:0097322)
- LARP7: enables, ISS

9,10 (9', 10')-carotenoid-cleaving dioxygenase activity (molecular function, GO:0010437)
- BCO2: enables, ISS

A2-type glycerophospholipase activity (molecular function, GO:0004623)
- PRDX6: enables, ISS

ABC-type glutathione S-conjugate transporter activity (molecular function, GO:0015431)
- ABCC1: enables, ISS

ABC-type putrescine transporter activity (molecular function, GO:0015594)
- ATP13A3 (Polyamine-transporting ATPase 13A3): enables, ISS

ABC-type transporter activity (molecular function, GO:0140359)
- ABCC1: enables, ISS

ABC-type xenobiotic transporter activity (molecular function, GO:0008559)
- ABCC1: enables, EXP PMID:12657726; enables, ISS

AMP kinase activity (molecular function, GO:0004017)
- AK8 (Adenylate kinase 8): enables, ISS
- AK7 (Adenylate kinase 7): enables, ISS

AMPA glutamate receptor activity (molecular function, GO:0004971)
- GRIA2: enables, ISS
- GRIA3: enables, ISS
- GRIA1 (Glutamate receptor 1): enables, ISS
- GRIA4 (Glutamate receptor 4): enables, ISS

AP-2 adaptor complex binding (molecular function, GO:0035612)
- LMBRD1: enables, ISS

ATP binding (molecular function, GO:0005524)
- PRPS1 (Ribose-phosphate pyrophosphokinase 1): enables, ISS
- GSS (Glutathione synthetase): enables, ISS
- PEX6: enables, ISS
- NRBP1: NOT enables, ISS
- NEK11: enables, ISS
- HSP90AA1: enables, ISS
- Q4R8B2: enables, ISS
- CDC123: enables, ISS
- DYRK3: enables, ISS
- PRPS2: enables, ISS

ATP hydrolysis activity (molecular function, GO:0016887)
- TCP1 (T-complex protein 1 subunit alpha): enables, ISS
- DDX4: enables, ISS
- CCT3 (T-complex protein 1 subunit gamma): enables, ISS
- PEX6: enables, ISS
- CCT8 (T-complex protein 1 subunit theta): enables, ISS
- ERCC3: enables, ISS
- HSP90AA1: enables, ISS
- HSP90B1: enables, ISS
- CFTR: enables, ISS
- DDX1: enables, ISS
- ACTB (Actin, cytoplasmic 1): enables, ISS
- EIF4A3: enables, ISS
- CCT5 (T-complex protein 1 subunit epsilon): enables, ISS
- CCT2 (T-complex protein 1 subunit beta): enables, ISS
- TOR1A: enables, ISS

ATP-dependent DNA/DNA annealing activity (molecular function, GO:0036310)
- TP53: enables, ISS

ATP-dependent protein folding chaperone (molecular function, GO:0140662)
- TOR1A: enables, ISS

ATP:ADP antiporter activity (molecular function, GO:0005471)
- SLC25A31: enables, ISS

ATPase-coupled intramembrane lipid carrier activity (molecular function, GO:0140326)
- ATP10D (Phospholipid-transporting ATPase VD): enables, ISS

Arp2/3 complex binding (molecular function, GO:0071933)
- PICK1: enables, ISS
- DNAI3: enables, ISS

BMP receptor binding (molecular function, GO:0070700)
- G7PGY1: enables, ISS

C-C chemokine receptor activity (molecular function, GO:0016493)
- CCR5 (C-C chemokine receptor type 5): enables, ISS
- MRGPRX2: enables, ISS

C-X-C motif chemokine 12 receptor activity (molecular function, GO:0038147)
- CXCR4: enables, ISS

C5-methylcytidine-containing RNA reader activity (molecular function, GO:0062153)
- YTHDF2: enables, ISS

CCR3 chemokine receptor binding (molecular function, GO:0031728)
- NARS1: enables, ISS

CCR6 chemokine receptor binding (molecular function, GO:0031731)
- DEFB1: enables, ISS

CD4 receptor binding (molecular function, GO:0042609)
- SPG21 (Maspardin): enables, ISS

D-amino-acid oxidase activity (molecular function, GO:0003884)
- DAO: enables, ISS

D-xylulose reductase activity (molecular function, GO:0046526)
- SORD: enables, ISS

DNA binding (molecular function, GO:0003677)
- RTF2: enables, ISS
- WDR48: enables, ISS
- APP: enables, ISS
- TP53: enables, ISS
- FOXP3: enables, ISS
- ZNF512: enables, ISS

DNA binding, bending (molecular function, GO:0008301)
- HMGB1: enables, ISS
- A0A2K5U0U5: enables, ISS

DNA damage sensor activity (molecular function, GO:0140612)
- SIRT6: enables, ISS

DNA endonuclease activity (molecular function, GO:0004520)
- MRE11: enables, ISS

DNA polymerase activity (molecular function, GO:0034061)
- POLL: enables, ISS

DNA-3'-diphospho-5'-guanosine diphosphatase activity (molecular function, GO:0120108)
- APTX (Aprataxin): enables, ISS

DNA-binding transcription activator activity, RNA polymerase II-specific (molecular function, GO:0001228)
- SOX30: enables, ISS

DNA-binding transcription factor activity (molecular function, GO:0003700)
- Q4R6H3: enables, ISS
- NANOG: enables, ISS
- RFX2: enables, ISS
- Q95K51: enables, ISS
- Q5ISK2: enables, ISS
- AR: enables, ISS
- FOXP3: enables, ISS

DNA-binding transcription factor activity, RNA polymerase II-specific (molecular function, GO:0000981)
- TP53: enables, ISS

DNA-binding transcription factor binding (molecular function, GO:0140297)
- Q4R7N0 (Eukaryotic translation initiation factor 4E): enables, ISS
- I7GAS4 (Eukaryotic translation initiation factor 4E): enables, ISS
- HDAC11: enables, TAS PMID:12711221

DNA-binding transcription repressor activity, RNA polymerase II-specific (molecular function, GO:0001227)
- NANOG: enables, ISS
- SOX30: enables, ISS

DNA-directed DNA polymerase activity (molecular function, GO:0003887)
- POLL: enables, ISS

DNA/RNA helicase activity (molecular function, GO:0033677)
- DDX1: enables, ISS

Delta4-3-oxosteroid 5beta-reductase activity (molecular function, GO:0047787)
- HSD17B5: enables, ISS

E-box binding (molecular function, GO:0070888)
- PRMT5: enables, ISS

FAD binding (molecular function, GO:0071949)
- CYB5R3 (NADH-cytochrome b5 reductase 3): enables, ISS

FAD transmembrane transporter activity (molecular function, GO:0015230)
- SLC25A32: enables, ISS

G protein activity (molecular function, GO:0003925)
- RAB3A (Ras-related protein Rab-3A): enables, ISS
- RAB1B: enables, ISS
- RAB5A: enables, ISS
- RAB8A: enables, ISS
- RAB2A: enables, ISS

G protein-coupled ADP receptor activity (molecular function, GO:0001621)
- P2RY12: enables, ISS

G protein-coupled bile acid receptor activity (molecular function, GO:0038182)
- MRGPRE: enables, ISS

G protein-coupled opioid receptor activity (molecular function, GO:0004985)
- MRGPRX2: enables, ISS

G protein-coupled photoreceptor activity (molecular function, GO:0008020)
- RHO: enables, ISS

G protein-coupled receptor activity (molecular function, GO:0004930)
- SLC39A9: enables, ISS
- MRGPRX2: enables, ISS
- MRGPRD: enables, ISS
- GRM4: enables, ISS
- OPRM1: enables, ISS

Organism: Macaca fascicularis
